# POLR3G

Organism: Homo sapiens
Source: Harmonizome dataset Pathway Commons Protein-Protein Interactions
Set type: interacting protein
Association: protein-protein associations from low-throughput or high-throughput protein-protein interaction data
Measurement: association by data aggregation

polymerase (RNA) III (DNA directed) polypeptide G (32kD).  (NCBI Entrez Gene Database, 10622)

Genes (18):
- E2F1 (E2F transcription factor 1)
- HNF4A (hepatocyte nuclear factor 4 alpha)
- MAX (MYC associated transcriptional regulator X)
- MYC (MYC proto-oncogene, bHLH transcription factor)
- NFIA (nuclear factor I A)
- NFIB (nuclear factor I B)
- NFIC (nuclear factor I C)
- NFIX (nuclear factor I X)
- ONECUT1 (one cut homeobox 1)
- POLR2C (RNA polymerase II subunit C)
- POLR3C (RNA polymerase III subunit C)
- POLR3D (RNA polymerase III subunit D)
- POLR3F (RNA polymerase III subunit F)
- POLR3H (RNA polymerase III subunit H)
- RBM28 (RNA binding motif protein 28)
- SSB (small RNA binding exonuclease protection factor La)
- TAF1 (TATA-box binding protein associated factor 1)
- UBC (ubiquitin C)

Link: http://www.ncbi.nlm.nih.gov/gene/10622
